# subthalamic nucleus

Organism: Homo sapiens
Source: TISSUES (Jensen lab), knowledge channel; confidence from 1 to 5
Aspect: BrendaTissueOBO

A biconvex mass of gray matter on the medial side of the junction of the internal capsule and the crus cerebri; its chief connections are with the globus pallidus.

Genes annotated directly: confidence 4, UniProtKB-RC (75):
- ABCF3 (ATP binding cassette subfamily F member 3)
- ACOT7 (acyl-CoA thioesterase 7)
- AKAIN1 (A-kinase anchor inhibitor 1)
- ASMT (acetylserotonin O-methyltransferase)
- ATP5MC3 (ATP synthase membrane subunit c locus 3)
- BASP1 (brain abundant membrane attached signal protein 1)
- BEST1 (bestrophin 1)
- CELF6 (CUGBP Elav-like family member 6)
- CENPN (centromere protein N)
- CFC1 (cryptic, EGF-CFC family member 1)
- CFC1B (cryptic, EGF-CFC family member 1B)
- CFLAR (CASP8 and FADD like apoptosis regulator)
- CHCHD7 (coiled-coil-helix-coiled-coil-helix domain containing 7)
- CKB (creatine kinase B)
- CLNS1A (chloride nucleotide-sensitive channel 1A)
- COQ6 (coenzyme Q6, monooxygenase)
- CPT1C (carnitine palmitoyltransferase 1C)
- CYB5D2 (cytochrome b5 domain containing 2)
- DDOST (dolichyl-diphosphooligosaccharide--protein glycosyltransferase non-catalytic subunit)
- DNAAF1 (dynein axonemal assembly factor 1)
- DNAAF4 (dynein axonemal assembly factor 4)
- DYNLT3 (dynein light chain Tctex-type 3)
- ETV3L (ETS variant transcription factor 3 like)
- EXOG (exo/endonuclease G)
- FDFT1 (farnesyl-diphosphate farnesyltransferase 1)
- GALNT11 (polypeptide N-acetylgalactosaminyltransferase 11)
- GAP43 (growth associated protein 43)
- GJB1 (gap junction protein beta 1)
- GNPDA2 (glucosamine-6-phosphate deaminase 2)
- GOT2 (glutamic-oxaloacetic transaminase 2)
- HAUS8 (HAUS augmin like complex subunit 8)
- HLA-B (major histocompatibility complex, class I, B)
- I3L0M8_HUMAN
- KRABD1 (KRAB domain containing 1)
- LPAR6 (lysophosphatidic acid receptor 6)
- MBP (myelin basic protein)
- MC4R (melanocortin 4 receptor)
- METTL18 (methyltransferase 18, RPL3 N3(tau)-histidine)
- MRPL11 (mitochondrial ribosomal protein L11)
- MTHFR (methylenetetrahydrofolate reductase)
- NECAB2 (N-terminal EF-hand calcium binding protein 2)
- NGLY1 (N-glycanase 1)
- OAT (ornithine aminotransferase)
- PABPC5 (poly(A) binding protein cytoplasmic 5)
- PHF6 (PHD finger protein 6)
- PKIB (cAMP-dependent protein kinase inhibitor beta)
- PLEKHB1 (pleckstrin homology domain containing B1)
- PLLP (plasmolipin)
- PON2 (paraoxonase 2)
- PPIA (peptidylprolyl isomerase A)
- PSMD10 (proteasome 26S subunit, non-ATPase 10)
- RAB2B (RAB2B, member RAS oncogene family)
- RAB5A (RAB5A, member RAS oncogene family)
- RALYL (RALY RNA binding protein like)
- RCVRN (recoverin)
- RGS19 (regulator of G protein signaling 19)
- SEPTIN4 (septin 4)
- SERINC1 (serine incorporator 1)
- SERPINI1 (serpin family I member 1)
- SHISA6 (shisa family member 6)
- SPP1 (secreted phosphoprotein 1)
- TAF11 (TATA-box binding protein associated factor 11)
- TAFA5 (TAFA chemokine like family member 5)
- TMX1 (thioredoxin related transmembrane protein 1)
- TRH (thyrotropin releasing hormone)
- TUSC2 (tumor suppressor 2, mitochondrial calcium regulator)
- UBE2A (ubiquitin conjugating enzyme E2 A)
- UPK3B (uroplakin 3B)
- UQCRC1 (ubiquinol-cytochrome c reductase core protein 1)
- UTP11 (UTP11 small subunit processome component)
- WNT10B (Wnt family member 10B)
- WNT4 (Wnt family member 4)
- YWHAE (tyrosine 3-monooxygenase/tryptophan 5-monooxygenase activation protein epsilon)
- ZNF195 (zinc finger protein 195)
- ZNF658 (zinc finger protein 658)

Identifier: BTO:0002252
Parent terms: part of basal ganglion
